Set: TGW
Species: Homo sapiens
Database: Harmonizome dataset DepMap CRISPR Gene Dependency
Link: https://depmap.org/portal/cell_line/ACH-001674
Set type: cell line
Association: gene-cell line associations by sensitivity of cell line to gene knockdown
Measurement: relative cell proliferation

Genes (416):
LDAH, CYRIA, PHOX2B, TLX2, RNF2, PATZ1, IGF2BP1, HAND2, SOX11, MBOAT7, LIN28B, RNF7, ZSWIM6, ASCL1, UBE2F, ISL1, LRRC57, PDIA6, AEBP2, ZFHX3, HIC2, DCUN1D1, WRAP73, THAP3, DHRS7B,
MYCN, ZFPM1, WSB2, PTGER2, TRIM71, FBXL19, QKI, TBX6, EHMT1, GATA3, TBX20, NUSAP1, AGPAT1, MICB, KBTBD2, CMTM4, PHOX2A, ALK, C12orf57, TESMIN, LNPK, MTDH, MBD3, ATP2C1, SPATA33,
RBFOX2, MAP4K2, ACSL4, JARID2, WDR44, RAB5IF, WNK3, BCAT1, G6PC3, SPATA2L, SNX27, MUC6, BAD, REST, MSI1, ZMYM2, PPP2R2C, HOXD9, CCDC117, CAPN1, ATP13A1, SGPP1, SPTBN5, DQX1, NR0B1,
CSRNP1, DCAF6, PSMB11, GLUL, RCOR2, SPICE1, ZC3HAV1, MPC2, PYGM, RASEF, LMTK1, CDC42BPG, RASAL1, H1-10, SULT4A1, EMC2, TSPAN1, TAOK2, KCNK12, LPCAT4, SLC75A1, CDKN2AIP, YPEL3, NANOS1, CEP295,
MTHFD2, PRCP, EHD1, KRTAP4-4, DHRS4, ACOT7, MDH2, BEND4, EFCAB12, HSP90AB1, ZMYND11, RILPL2, NCLN, NBEA, HOXD11, PPIAL4G, ANKS1B, CRTAP, SH2B1, CCDC9, EPS8L1, TMEM179B, SCX, SFTPB, ASF1A,
LACTB, PSMD9, MIIP, TSPAN31, ERCC5, CYP27B1, STRC, CLPSL2, JUND, OR2Z1, ARHGEF2, FRMD6, EMC6, TDRD7, CNFN, SFT2D3, GP9, ANP32B, ITPK1, PAQR7, ITIH3, PGRMC2, TRAPPC13, TCF4, DENND10,
SKIDA1, MIB1, RFPL1, PSMF1, EFR3B, KCNQ1, WDR11, TACR1, GABRA5, AFF4, RTL8A, BCL2, PYGL, MAMSTR, SNX22, SLC30A9, PLXNA1, ENPP7, LDB1, MON2, TBC1D23, MICALL1, CNBP, AMT, DBI,
HNRNPUL2, NIPAL4, VKORC1, MLLT3, TMEM63B, ZNF644, FURIN, PDHB, WASHC5, IGFBP7, WDR83OS, CTDSP2, TGM1, COQ10A, ASB6, PLXND1, SLC31A1, FAM20C, MARCHF6, MTO1, RING1, H2BC18, PGM1, COX4I2, THRSP,
FYB1, DAGLB, GTPBP3, DNAJC19, LRRC73, SRD5A3, SLC25A51, DIP2B, PLIN5, HOXC13, DOCK7, FBXL8, ADIPOR1, MARCHF9, PPM1E, MED15, BARX1, WASHC4, STIP1, PBXIP1, C2orf68, B3GNT1, GDF11, COMMD3, MTARC2,
SIPA1L3, RNF121, MROH6, SCGB1D4, CDKN1A, SLC52A2, OR2L3, ANAPC13, ORAI3, PC, SCG5, IQCF1, UNC5CL, RGCC, NAA30, LIN28A, SYT5, RIPK3, IER3IP1, EED, C12orf56, FBXW8, RIMBP3, VEGFA, ATP1B1,
SOWAHB, IRS2, TPH2, CNPY2, HOXD8, FAM161A, ZDHHC24, CCDC102A, SDF2, TIMMDC1, IGF1R, OR6S1, PRDM15, CD300E, SLC13A2, TMEM127, LUZP1, ACY3, RIN1, LIN54, COX18, C1orf122, S100Z, DMRTA2, AGAP2,
CCM2, MYG1, BORCS8, RNF181, FDFT1, CBLL1, SLC16A1, GLCCI1, CAPN3, ABHD17C, DPH6, TTC14, STX1B, VWA2, CYREN, KLHL11, TCF12, MPV17, BMPR2, BLTP2, CHKA, CTBP2, LRP5, SAP130, NMNAT1,
RBMXL2, REXO2, TAPT1, IBTK, CDC14B, HAAO, PDE12, DVL1, METAP1D, MMGT1, RBM33, MPP3, PURA, KHK, TGOLN2, FES, OR52B2, MXRA8, EPM2AIP1, SAC3D1, CEP131, ROR1, PUM1, DRG1, FGL2,
CHST13, FKBP1A, NOA1, DLK2, DNAJC7, KCNQ4, CDIN1, RDH5, DHRS13, ABCC10, PRSS21, P2RX4, HERC3, FDX1, TMX1, COA3, LAMC3, HS3ST3B1, HSPA6, CCSAP, ZNF346, BBLN, NRG3, PHLDA2, TAOK1,
AP1G2, ZBTB39, KEAP1, CEP55, NCAN, RABIF, MSX1, MAP3K11, CBX3, TRIM9, CLEC18A, TEDC2, PCDH19, PSME2, MYH7, CEP350, NAGA, AGRN, ANKDD1A, STAG2, TLNRD1, CEP43, GADD45GIP1, LCMT2, PDXK,
ATG2A, UBAP2, LIMD2, TTC22, TOR2A, DTD2, RASL11A, TCF7L1, ILRUN, CPNE2, GRK3, CCDC88B, GOLGA1, EPB42, AARSD1, HACD2, PIN4, PIAS1, TUFT1, MATR3, KRT4, CDKL1, ASB16, PROCA1, AP5B1,
CPD, FSCN1, NOTO, DORIP1, NAA38, GALT, SULT1C3, SLC20A1, KRT32, TRIM49B, KIFC2, PTMS, RBM23, RAB3D, HDHD3, ADAM11
